PMC4804643-13014 2016 623 MOESM2 ESM.xlsx-Gene List-MI Genes MITF
Homo sapiens, Enrichr library Rummagene transcription factors

Study: PMC4804643
Set type: gene sets mined from supplementary tables of open-access papers
Resource: https://rummagene.com/

Genes (81):
- LRRC37B (leucine rich repeat containing 37B)
- RPS6KA6 (ribosomal protein S6 kinase A6)
- SNRPN (small nuclear ribonucleoprotein polypeptide N)
- RPS4X (ribosomal protein S4 X-linked)
- PALM3 (paralemmin 3)
- HYCC2 (hyccin PI4KA lipid kinase complex subunit 2)
- C1GALT1 (core 1 synthase, glycoprotein-N-acetylgalactosamine 3-beta-galactosyltransferase 1)
- USP17L4 (ubiquitin specific peptidase 17 like family member 4)
- USP17L7 (ubiquitin specific peptidase 17 like family member 7)
- TAF9B (TATA-box binding protein associated factor 9b)
- RBM7 (RNA binding motif protein 7)
- USP17L10 (ubiquitin specific peptidase 17 like family member 10)
- KIFAP3 (kinesin associated protein 3)
- RIT1 (Ras like without CAAX 1)
- USP17L3 (ubiquitin specific peptidase 17 like family member 3)
- SLC38A9 (solute carrier family 38 member 9)
- USP17L25 (ubiquitin specific peptidase 17 like family member 25)
- GPHRB (golgi pH regulator B)
- SFT2D2 (SFT2 domain containing 2)
- GATM (glycine amidinotransferase)
- SRP9 (signal recognition particle 9)
- GLI1 (GLI family zinc finger 1)
- CFB (complement factor B)
- USP17L13 (ubiquitin specific peptidase 17 like family member 13)
- USP17L29 (ubiquitin specific peptidase 17 like family member 29)
- USP17L19 (ubiquitin specific peptidase 17 like family member 19)
- VBP1 (VHL binding protein 1)
- USP17L30 (ubiquitin specific peptidase 17 like family member 30)
- USP17L21 (ubiquitin specific peptidase 17 like family member 21)
- SOAT1 (sterol O-acyltransferase 1)
- LRRC37A2 (leucine rich repeat containing 37 member A2)
- USP17L5 (ubiquitin specific peptidase 17 like family member 5)
- BLZF1 (basic leucine zipper nuclear factor 1)
- FUNDC2 (FUN14 domain containing 2)
- FRK (fyn related Src family tyrosine kinase)
- USP17L11 (ubiquitin specific peptidase 17 like family member 11)
- USP17L12 (ubiquitin specific peptidase 17 like family member 12)
- SKIL (SKI like proto-oncogene)
- GOSR1 (golgi SNAP receptor complex member 1)
- USP17L18 (ubiquitin specific peptidase 17 like family member 18)
- USP17L1 (ubiquitin specific peptidase 17 like family member 1)
- USP17L20 (ubiquitin specific peptidase 17 like family member 20)
- KDM6A (lysine demethylase 6A)
- USP17L26 (ubiquitin specific peptidase 17 like family member 26)
- VAPA (VAMP associated protein A)
- USP17L24 (ubiquitin specific peptidase 17 like family member 24)
- CCNE2 (cyclin E2)
- DSC3 (desmocollin 3)
- SKA2 (spindle and kinetochore associated complex subunit 2)
- GLRA2 (glycine receptor alpha 2)
- USP17L22 (ubiquitin specific peptidase 17 like family member 22)
- PIGN (phosphatidylinositol glycan anchor biosynthesis class N)
- MTM1 (myotubularin 1)
- MBNL3 (muscleblind like splicing regulator 3)
- CASD1 (CAS1 domain sialic acid O acetyltransferase 1)
- SPCS2 (signal peptidase complex subunit 2)
- USP17L8 (ubiquitin specific peptidase 17 like family member 8)
- USP17L2 (ubiquitin specific peptidase 17 like family member 2)
- KCNJ1 (potassium inwardly rectifying channel subfamily J member 1)
- SNURF (SNRPN upstream open reading frame)
- BCAP29 (B cell receptor associated protein 29)
- USP17L28 (ubiquitin specific peptidase 17 like family member 28)
- RTN4RL1 (reticulon 4 receptor like 1)
- SEC62 (SEC62 preprotein translocation factor)
- ACKR5 (atypical chemokine receptor 5)
- TMEM210 (transmembrane protein 210)
- USP17L27 (ubiquitin specific peptidase 17 like family member 27)
- SNCB (synuclein beta)
- NECAP1 (NECAP endocytosis associated 1)
- ITPR2 (inositol 1,4,5-trisphosphate receptor type 2)
- ZC3H12C (zinc finger CCCH-type containing 12C)
- PNMA2 (PNMA family member 2)
- USP17L15 (ubiquitin specific peptidase 17 like family member 15)
- COX7B (cytochrome c oxidase subunit 7B)
- USP17L17 (ubiquitin specific peptidase 17 like family member 17)
- GPHRA (golgi pH regulator A)
- MAGT1 (magnesium transporter 1)
- NSF (N-ethylmaleimide sensitive factor, vesicle fusing ATPase)
- LRRC37A3 (leucine rich repeat containing 37 member A3)
- USP17L6P (ubiquitin specific peptidase 17 like family member 6, pseudogene)
- LRRC37A (leucine rich repeat containing 37A)
